PMC4915362 F3
Homo sapiens, Enrichr library PFOCR Pathways 2023

Study: PMC4915362
Set type: genes read from a pathway figure of a published paper
Resource: https://pfocr.wikipathways.org/

Genes (14):
- BCL10 (BCL10 immune signaling adaptor)
- CARD9 (caspase recruitment domain family member 9)
- FADD (Fas associated via death domain)
- FAS (Fas cell surface death receptor)
- MALT1 (MALT1 paracaspase)
- MYD88 (MYD88 innate immune signal transduction adaptor)
- NLRP3 (NLR family pyrin domain containing 3)
- NOD2 (nucleotide binding oligomerization domain containing 2)
- RIPK1 (receptor interacting serine/threonine kinase 1)
- RIPK3 (receptor interacting serine/threonine kinase 3)
- SYK (spleen associated tyrosine kinase)
- TLR3 (toll like receptor 3)
- TLR4 (toll like receptor 4)
- TNF (tumor necrosis factor)
